Organism: Mus musculus
Source: Mouse Genome Informatics, Mammalian Phenotype annotations of single-gene genotypes
Further genes annotated only to more specific terms: 1362

Genes whose perturbation gives this phenotype (25):
- Dntt (deoxynucleotidyltransferase, terminal): Dntt<tm1Tok>/Dntt<tm1Tok> PMID:10792495
- Foxn1 (forkhead box N1): Foxn1<tm1.1Cbln>/Foxn1<tm1.1Cbln> PMID:22072979
- Nfatc1 (nuclear factor of activated T cells, cytoplasmic, calcineurin dependent 1): Nfatc1<tm1Glm>/Nfatc1<tm2Glm> PMID:9462518
- Lig4 (ligase IV, DNA, ATP-dependent): Lig4<tm2.1Fwa>/Lig4<tm2.1Fwa> PMID:20133615
- Bhlhe41 (basic helix-loop-helix family, member e41): Bhlhe41<tm1.2Cdon>/Bhlhe41<tm1.2Cdon> PMID:19881507
- Itgad (integrin, alpha D): Itgad<tm1Bll>/Itgad<tm1Bll> PMID:15210787
- Impdh2 (inosine monophosphate dehydrogenase 2): Impdh2<tm1Bmi>/Impdh2<+> PMID:10953035
- Rhoh (ras homolog family member H): Rhoh<tm1Brak>/Rhoh<tm1Brak> PMID:17119112
- Il10 (interleukin 10): Il10<tm1Cgn>/Il10<tm1Cgn> PMID:8770874
- Inpp5d (inositol polyphosphate-5-phosphatase D): Inpp5d<el20>/Inpp5d<el20> PMID:21421839
- Arhgef1 (Rho guanine nucleotide exchange factor 1): Arhgef1<tm1Kdf>/Arhgef1<tm1Kdf> PMID:11526402
- Sh2d1a (SH2 domain containing 1A): Sh2d1a<tm1Pls>/Sh2d1a<tm1Pls> PMID:11404475
- Gimap5 (GTPase, IMAP family member 5): Gimap5<tm1Wlr>/Gimap5<tm1Wlr> PMID:18796632
- Vav1 (vav guanine nucleotide exchange factor 1): Vav1<tm4Tyb>/Vav1<tm4Tyb> PMID:20009105; Vav1<tm1Tyb>/Vav1<tm1Tyb> PMID:20009105
- Stat5b (signal transducer and activator of transcription 5B): Stat5b<tm1Hwd>/Stat5b<tm1Hwd> PMID:9841920
- Lbr (lamin B receptor): Lbr<lym3>/Lbr<lym3> PMID:22105998
- Il6 (interleukin 6): Il6<tm1Mur>/Il6<tm1Mur> PMID:9169772
- Il2 (interleukin 2): Il2<tm1Hor>/Il2<tm1Hor> PMID:8402910
- Agtpbp1 (ATP/GTP binding protein 1): Agtpbp1<atms>/Agtpbp1<atms> PMID:12787314
- Nfkb2 (nuclear factor of kappa light polypeptide gene enhancer in B cells 2, p49/p100): Nfkb2<tm1Brv>/Nfkb2<tm1Brv> PMID:9314550; Nfkb2<tm1Sbn>/Nfkb2<tm1Sbn> PMID:9432973
- Itgam (integrin alpha M): Itgam<tm1Bll>/Itgam<tm1Bll> PMID:15210787
- Tcf3 (transcription factor 3): Tcf3<tm1Wein>/Tcf3<tm1Wein> PMID:8001124
- Birc3 (baculoviral IAP repeat-containing 3): Birc3<tm1Jda>/Birc3<tm1Jda> PMID:21048983
- Sit1 (suppression inducing transmembrane adaptor 1): Sit1<tm1Lsmn>/Sit1<tm1Lsmn> PMID:16107703
- Foxq1 (forkhead box Q1): Foxq1<sa-e1>/Foxq1<sa-e1> PMID:11309849

Phenotype: abnormal lymphocyte cell number
deviation from the normal number of the cells involved in adaptive immune reactions of the body in most inflammatory and autoimmune diseases, including B cells, T cells and natural killer cells
Identifier: MP:0000717
Parent terms: is a abnormal leukocyte cell number; is a abnormal lymphocyte morphology
Child terms with annotated genes: abnormal B cell number (526); increased lymphocyte cell number (793); decreased lymphocyte cell number (988); abnormal T cell number (826); abnormal NK cell number (168); abnormal T cell compartment (35)
